Organism: Homo sapiens
Source: Orphanet rare diseases and associated genes

Associated genes (1):
- BPGM (bisphosphoglycerate mutase): disease-causing germline mutation(s) (loss of function), PMID:34440325

Disease: Autosomal recessive secondary erythrocytosis not associated with VHL gene
A rare, hereditary, hematologic disease characterized by an increase in hemoglobin, hematocrit and erythrocyte mass resulting in plethora or ruddy complexion, headache, dizziness, tinnitus and exertional dyspnea. In some cases, thrombophlebitis and arthralgia have also been reported.
Identifier: ORPHA:247378
Parent terms: is a Congenital secondary erythrocytosis
